L-thyroxine
Homo sapiens, DSigDB

Evidence: approved drug, PubChem bioassay activity

Targets (11):
- THRB (thyroid hormone receptor beta): Potency 0.01 uM
- PPARG (peroxisome proliferator activated receptor gamma): Potency 39.8107 uM
- NR1H4 (nuclear receptor subfamily 1 group H member 4): IC50 7.86 uM
- ATG4B (autophagy related 4B cysteine peptidase)
- AHR (aryl hydrocarbon receptor): Potency 13.7708 uM; AhR Potency (uM) 15.4511 uM; AhR Potency (uM) 23.7101 uM; Potency 44.6684 uM
- PIP4K2A (phosphatidylinositol-5-phosphate 4-kinase type 2 alpha)
- ABCB1 (ATP binding cassette subfamily B member 1)
- PLA2G7 (phospholipase A2 group VII)
- PPP1CA (protein phosphatase 1 catalytic subunit alpha)
- NFE2L2 (NFE2 like bZIP transcription factor 2): Potency 54.4827 uM
- NR3C1 (nuclear receptor subfamily 3 group C member 1)
